Gene set: hsa-miR-4750
Species: Homo sapiens
Database: Harmonizome dataset TargetScan Predicted Nonconserved microRNA Targets
Link: http://www.targetscan.org/cgi-bin/targetscan/vert_70/targetscan.cgi?mirg=hsa-miR-4750
Set type: microRNA
Association: target gene-microRNA associations predicted using nonconserved miRNA seed sequences
Measurement: association by computational motif search

Genes (46):
ZSCAN10, COL9A3, CD300LD-AS1, PRM2, GPR88, WDR45B, AWAT2, WWC2, GLB1L2, ZNF445, VPREB1, GYPE, HIF3A, RAF1, DIO2, PIERCE1, GPRIN1, MATK, ADCYAP1, ARFGAP1, PRDM15, C1QTNF8, LINC02897, LHX5, SRGAP2,
COMMD3, RAB26, MYO5A, H2BW2, DHH, CHERP, VWA3B, PARP10, ADARB1, LRCH2, ZBTB2, ICAM2, IL12RB1, GNPTAB, KIF1C, ATP9B, SELENOI, ARHGAP23, NRL, SLC16A3, TCL1B
